GO term: meiotic centromere clustering
Species: Candidozyma auris
Database: Gene Ontology annotations
Description: The process by which centromeres/kinetochores attach to and migrate along microtubules to become localized to clusters at the spindle pole body during a meiotic prometaphase I.
Identifier: GO:1990571
Synonyms: centromere clustering during meiosis; homologous chromosome movement towards spindle pole in meiosis I prometaphase
Parent terms: is a meiotic chromosome movement towards spindle pole; is a chromosome organization involved in meiotic cell cycle; is a centromere clustering
Aspect: biological process
Evidence codes: IEA electronic annotation

Genes annotated directly: acts upstream of or within, IEA (5):
- B9J08_002064
- B9J08_002403
- B9J08_003034
- B9J08_003424
- B9J08_004086
